Pseudogymnoascus destructans 20631-21: curated Gene Ontology annotations
Source: UniProt-GOA
Evidence codes: EXP inferred from experiment

extracellular region (cellular component, GO:0005576)
- SP3 (Subtilisin-like protease 3): located in, EXP PMID:25944934
- SP2 (Subtilisin-like protease 2): located in, EXP PMID:25944934
- SP1 (Subtilisin-like protease 1): located in, EXP PMID:25785714; located in, EXP PMID:25944934
